# PD135353

Organism: Homo sapiens
Source: Probes & Drugs

Targets (13):
- AURKA (aurora kinase A): covalent
- BTK (Bruton tyrosine kinase): covalent; biochemical pActivity 5.36
- JAK1 (Janus kinase 1): biochemical pActivity 5.31
- TTK (TTK protein kinase): covalent
- MAPK8 (mitogen-activated protein kinase 8): covalent
- KIT (KIT proto-oncogene, receptor tyrosine kinase): covalent
- FLT3 (fms related receptor tyrosine kinase 3): covalent
- TYK2 (tyrosine kinase 2): biochemical pActivity 5.31
- JAK3 (Janus kinase 3): covalent; biochemical pActivity 7.29
- MAPK10 (mitogen-activated protein kinase 10): covalent
- JAK2 (Janus kinase 2): covalent; biochemical pActivity 5.42; cellular pActivity 4.96
- CSF1R (colony stimulating factor 1 receptor): covalent; biochemical pActivity 6.74
- EGFR (epidermal growth factor receptor): covalent
